Gene set: PMC3958134-tx400402j Si 004.xlsx-PS up-Unnamed 11
Species: Homo sapiens
Database: Enrichr library Rummagene signatures
Study: PMC3958134
Set type: gene sets mined from supplementary tables of open-access papers
Resource: https://rummagene.com/

Labelled up (440):
ABAT, ABCA13, ABHD12, ABHD12B, ABHD17C, ADCK2, ADCY9, ADGRL2, AFAP1, AGA, AHNAK2, AHR, AIG1, AK9, AKR1B1, ALG13, ALPK2, AMOTL1, ANKRD44, ANXA4, ANXA9, AP1M2, AP3B1, APBB1IP, AQP11,
ARHGAP24, ARHGEF19, ARRB1, ASXL3, ATG10, ATG4A, ATP11B, ATP6V0D1, ATP6V0E2, BACE1, BBS9, BMAL1, BMPR1B, BNC1, BNC2, BORCS8, BPNT2, BUB1B-PAK6, CA13, CADM2, CAMK4, CAPSL, CAST, CASZ1, CCBE1,
CCDC184, CCDC71L, CCDC85A, CCN1, CCR1, CDCP1, CDH1, CDKN2C, CFAP300, CGA, CHMP3, CHMP4C, CHN2, CIB1, CLDN6, CLIC5, CNDP2, COL11A1, CORO1C, CPNE8, CRB1, CREB3L2, CRH, CRISPLD1, CTDSPL,
CTNNB1, CTSZ, CYB561, DCBLD1, DDHD1, DECR1, DHCR24, DIDO1, DLX6, DNAJC1, DNAJC6, DPY19L2, DPY19L2P1, DPY19L2P2, DRAM1, DSC2, DSC3, DUSP26, E2F8, EDN3, EFNB2, EGR1, EGR2, EGR3, EGR4,
EIF5A, EIF5AL1, ELAC1, ELF4, ELOVL1, EML5, EMP1, EMP2, ENPEP, ENSA, EPB41L4A, EPB41L4B, EPHB3, EPHX3, EPOP, EPS8L2, ERBB4, ERICH5, ESYT2, ETNK1, ETNPPL, EYA2, EZR, F3, F5,
FAM111A, FAM167A, FAM199X, FAT3, FDX1, FER, FERMT1, FGF12, FILIP1L, FLNB, FLVCR2, FNDC1, FNIP2, FOSB, FOXI1, FRAS1, FUT4, FYN, FZD1, GADD45B, GCLM, GDAP1, GJB6, GLB1L3, GLRB,
GLS, GM2A, GPR155, GRAMD2A, GRAMD2B, GRHL1, GXYLT2, GYG1, HAS3, HCRTR2, HERPUD1, HEY1, HEY2, HHIP, HMX2, HPGD, HS3ST1, HS6ST3, HTR3A, ID1, ID4, IFIH1, IGSF3, IL6, INA,
INPP5D, INPP5F, ITGA2, ITGB6, ITPR1, ITPRID2, JDP2, KCNAB1, KCNMB4, KCNV1, KCTD14, KIF6, KIFAP3, KIFC2, KLF12, KLF6, KLRG2, KREMEN1, KRT23, KRT7, LAMP2, LAMP3, LARP6, LGALS8, LMO7,
LNPEP, LPAR5, LPGAT1, LRMDA, LTBP1, LYST, MACC1, MAGEA10, MAGEA11, MAGEA3, MAGEA4, MAGEA6, MAGEA8, MAGEA9, MAGEA9B, MAGEB1, MAGEB2, MAGEB4, MAN1A1, MAN1A2, MANSC1, MAP7, MBNL1, MCC, MCL1,
MDH1B, ME1, MEIS1, MELTF, MET, MFSD1, MFSD6, MGST3, MICALL1, MIPEP, MMRN1, MPZL1, MT1X, MT2A, MTHFD2L, MUC4, MYCBP2, MYO1D, MYO7A, MYRIP, NAB1, NABP1, NAGK, NCKAP5, NEDD9,
NEFH, NENF, NIBAN1, NKAIN2, NKD1, NPEPL1, NPL, NR3C1, NR4A3, NRG3, NRP1, NTNG2, NUDT10, NUDT11, NUP160, NUP62CL, NUP98, NXPH2, OLIG3, OSBPL3, OTOGL, OVOL1, OVOL2, PAG1, PAK1,
PAK6, PAPPA2, PARM1, PCDH8, PCDH9, PCIF1, PCSK6, PDCD2, PDE12, PDE4D, PDE4DIP, PDE7B, PDSS2, PEAR1, PF4, PF4V1, PGM2, PGM2L1, PHLDA1, PI4K2B, PIEZO2, PKIA, PKIB, PLA2G12A, PLA2G7,
PLEKHB1, PLPPR1, PLXNA2, POU4F2, PPARA, PPIF, PPL, PPM1L, PPP1R13L, PRAG1, PROM1, PRRG4, PRSS35, PSMG1, PTRH1, PWWP3B, RAB15, RAB27A, RAG1, RALGAPA2, RASGRF2, RASSF5, RBFOX1, RBMS3, RCAN1,
RCAN2, RERG, RGS7, RHOBTB2, RHOF, RIMS1, RNF103-CHMP3, RNF157, ROBO2, RPUSD3, S100A14, SDK1, SEMA5A, SEPTIN8, SERHL, SERHL2, SERP1, SERPINB9, SFXN2, SFXN3, SH3KBP1, SH3YL1, SIAH2, SIK2, SKAP2,
SLC18B1, SLC1A4, SLC27A4, SLC35F6, SLC38A10, SLFN11, SLFN13, SMAGP, SMDT1, SMPX, SNCA, SNF8, SNX24, SP6, SPATA13, SPATA22, SPIRE1, SPOCK3, SPSB4, SPX, SQOR, SRGAP1, ST14, ST7, ST8SIA3,
STAM2, STAT6, STAU2, STXBP5L, SUCLG1, SUSD5, SVIP, SYK, SYN2, SYNJ2, SYNPO2, SYT13, TBC1D1, TBX3, TCTA, TDRP, TEX9, TFEB, TFPI2, THSD7A, TKTL1, TMC5, TMCC3, TMCO4, TMEM117,
TMEM125, TMEM205, TMEM40, TMPRSS11E, TMPRSS13, TMPRSS2, TNFAIP3, TNFRSF11A, TNFSF15, TNFSF8, TP63, TRADD, TRAF3IP2, TRAK2, TRIM55, TRMT9B, TRPC6, TSLIG3A, TTLL11, UBASH3B, UBL3, UGGT2, UGT3A1, UGT3A2, USP15,
USP25, USP48, UTRN, VGLL1, VPS53, VTCN1, WDR77, WRNIP1, WWC1, XKR4, ZC3HAV1, ZDHHC21, ZFHX3, ZFP36L2, ZHX2
